hsa-miR-222-3p (part 1 of 2)
Homo sapiens, DIANA-TarBase v9

Targets supported by CLASH (9):
ZBTB35, DAZAP1, HSPA14, PKP2, HSPA13, POLD2, IRS4, MTRFR, USP15

Targets supported by CLASH, HITS-CLIP (7):
- CCDC47 (coiled-coil domain containing 47)
- DPY19L4 (dpy-19 like 4)
- GANAB (glucosidase II alpha subunit)
- GSK3B (glycogen synthase kinase 3 beta)
- NCAPD2 (non-SMC condensin I complex subunit D2)
- SERTAD4 (SERTA domain containing 4)
- TEX10 (testis expressed 10)

Targets supported by CLASH, HITS-CLIP, PAR-CLIP (4):
- CSNK1G1 (casein kinase 1 gamma 1)
- FAT1 (FAT atypical cadherin 1)
- MINK1 (misshapen like kinase 1)
- PAIP2 (poly(A) binding protein interacting protein 2)

Targets supported by CLASH, HITS-CLIP, PAR-CLIP, qCLASH (8):
YWHAG, ZNF281, AKAP12, MDM2, DDIT4, BCL2L11, MIDN, HYOU1

Targets supported by CLASH, HITS-CLIP, qCLASH (4):
GOSR1, SRRM2, UBE2N, ZNF460

Targets supported by CLASH, PAR-CLIP (1):
CEP250

Targets supported by CLASH, PAR-CLIP, qCLASH (2):
- HSP90AA1 (heat shock protein 90 alpha family class A member 1)
- OXSR1 (oxidative stress responsive kinase 1)

Targets supported by CLASH, qCLASH (4):
- TNFRSF10B (TNF receptor superfamily member 10b)
- ENSG00000282988
- DSC2 (desmocollin 2)
- MTA2 (metastasis associated 1 family member 2)

Targets supported by Chimeric fragments (3):
CDT1 CKAP2L ZXDA

Targets supported by Chimeric fragments, HITS-CLIP (3):
- ATRNL1 (attractin like 1)
- HOXA5 (homeobox A5)
- TP53BP2 (tumor protein p53 binding protein 2)

Targets supported by Chimeric fragments, HITS-CLIP, Luciferase Reporter Assay, PAR-CLIP, Western Blot, qCLASH (1):
- PPP2R2A (protein phosphatase 2 regulatory subunit Balpha)

Targets supported by Chimeric fragments, HITS-CLIP, PAR-CLIP (9):
FNDC3B, G2E3, HIPK3, KMT5B, NDUFC2, NUFIP2, TMCC1, TSPAN13, YTHDF3

Targets supported by Chimeric fragments, PAR-CLIP (3):
URB2, SIAH1, ORMDL3

Targets supported by Chimeric fragments, PAR-CLIP, qCLASH (1):
SESN2

Targets supported by Chimeric fragments, qCLASH (3):
- BUB3 (BUB3 mitotic checkpoint protein)
- SOX12 (SRY-box transcription factor 12)
- ZCCHC10 (zinc finger CCHC-type containing 10)

Targets supported by HITS-CLIP (1746):
AAAS, ABCA1, ABCA2, ABCA3, ABCC5, ABHD18, ABHD4, ABI2, ABITRAM, ACACA, ACAT1, ACER3, ACLY, ACOT9, ACOX1, ACSF3, ACSL3, ACSL6, ACSS2, ACTR6, ACVR1, ACVR1B, ACVR1C, ADA2, ADAM28,
ADAMTS1, ADAMTS4, ADAMTS9, ADAMTSL2, ADARB1, ADCY2, ADCY9, ADD1, ADGRG6, ADPRS, AFF2, AFF4, AFG3L2, AFP, AGL, AGO4, AGTPBP1, AHI1, AHNAK2, AKAP11, AKAP5, AKAP6, AKAP9, ALG8, ALG9,
ALMS1, ALPK3, AMD1, AMMECR1L, ANAPC5, ANGEL1, ANGEL2, ANGPTL5, ANK1, ANK2, ANK3, ANKH, ANKHD1, ANKHD1-EIF4EBP3, ANKIB1, ANKRD17, ANKRD28, ANKRD36C, ANKRD9, ANKS1B, ANP32E, ANPEP, ANXA7, AP1AR, AP1G2,
AP3M2, AP4E1, AP5M1, APBB2, APLP1, APOL2, APOL6, APPBP2, APPL1, ARAP2, ARF6, ARFGEF1, ARFGEF2, ARFIP2, ARHGAP20, ARHGAP26, ARHGAP42, ARHGEF10L, ARHGEF12, ARID4A, ARIH1, ARK2N, ARL2BP, ARL4A, ARL5A,
ARL8B, ARMCX5, ARRDC4, ASS1, ASTN2, ASXL2, ASXL3, ATAD2B, ATF7IP, ATG12, ATG7, ATIC, ATL2, ATMIN, ATOSB, ATP11A, ATP11B, ATP1A2, ATP1A3, ATP2B1, ATP2B2, ATP6AP1, ATP6V1B2, ATP6V1G2-DDX39B, ATP6V1H,
ATP7A, ATP8A2, ATR, ATRN, ATXN10, ATXN7L3B, AUTS2, AZI2, B3GALT9, B4GALT3, B4GALT4, BABAM2, BACE1, BAZ1B, BBX, BCAS3, BCAT1, BCKDHB, BCL2L2, BCL6, BCS1L, BDP1, BLOC1S5-TXNDC5, BMAL1, BMAL2,
BMERB1, BMPR2, BNC1, BRAF, BRD1, BRIX1, BSDC1, BSN, BTBD10, BTBD8, BTG3, BTRC, C11orf87, C1QC, C1QTNF2, C2orf68, C3orf70, C3orf80, C4orf33, C5orf22, C6orf120, C6orf132, C6orf62, C7orf25, CA8,
CAB39, CABYR, CACNA1A, CACNA2D1, CACNA2D3, CACNB1, CACNB4, CADM2, CADPS2, CALB2, CALCOCO1, CALM2, CAMK1D, CAMK1G, CAMK2A, CAMK4, CAMSAP2, CAND2, CAP2, CAPRIN2, CASC3, CASP6, CASTOR2, CATSPERT, CAVIN3,
CAVIN4, CBLL1, CBR1, CCDC117, CCDC126, CCDC28A, CCDC50, CCDC66, CCDC7, CCDC88A, CCDC93, CCNC, CCND2, CCNI, CCNK, CCNT1, CCNT2, CCP110, CCSAP, CCSER1, CCSER2, CDC40, CDC42SE2, CDH11, CDH7,
CDH8, CDIN1, CDIP1, CDK5R1, CDK5RAP1, CDK7, CDK8, CDON, CENPV, CEP41, CEP68, CEP95, CEP97, CERT1, CFAP298, CFAP47, CFAP70, CFH, CFLAR, CHD6, CHD9, CHEK2, CHKA, CHM, CHMP3,
CHORDC1, CHRDL1, CHRM3, CIRBP, CISH, CLASP1, CLCN3, CLEC11A, CLIC4, CLINT1, CLMN, CLMP, CLPB, CLSTN3, CLVS2, CMYA5, CNDP2, CNOT6L, CNPPD1, CNTF, CNTN1, CNTN4, CNTNAP2, CNTNAP4, COASY,
COBLL1, COLGALT2, COPG2, COQ10B, COX15, CPEB3, CPNE8, CPOX, CPS1, CPSF2, CPSF6, CPT2, CREB1, CREG2, CRLS1, CRPPA, CRY2, CRYBG3, CSMD2, CSNK1A1L, CSRNP2, CSRNP3, CSTF3, CTBP1, CTIF,
CTNNA2, CTNNBL1, CTNND2, CTR9, CTSF, CTSH, CTTNBP2NL, CUL3, CXCL12, CYB561A3, CYP26B1, CYP2R1, CYRIB, CYTH3, CZIB, DAAM1, DACH1, DCAF10, DCLK1, DCLRE1C, DCPH1, DCTN4, DCTN5, DCUN1D4, DDHD2,
DDX17, DDX23, DDX39A, DDX42, DENND1B, DENND4A, DENND4C, DENR, DERA, DERL1, DERPC, DFFA, DGKE, DGKI, DGKZ, DHX16, DHX33, DHX40, DHX8, DIRAS1, DIRAS2, DIS3, DLD, DLG2, DMRT3,
DNAAF2, DNAAF9, DNAH17, DNAJA1, DNAJC10, DNAJC13, DNAJC14, DNAJC24, DNAJC27, DNAJC3, DOCK10, DOCK7, DOCK8, DOK6, DOP1A, DPP8, DPY19L3, DPYD, DPYSL3, DPYSL5, DSCAM, DTD2, DTWD1, DTX3, DUS2,
DUSP19, DUSP6, DYNC2H1, DYNC2I1, DYRK1B, DYRK2, DYSF, E2F5, ECD, ECH1, ECPAS, ECT2, EDEM1, EED, EEF1B2, EFCAB14, EFHC2, EFR3A, EGFL7, EHBP1, EHD1, EIF1AX, EIF1AY, EIF1B, EIF2A,
EIF2S1, EIF2S3B, EIF4A2, EIF4E, EIF4E3, EIF4G3, EIF5, EIF5B, ELAPOR2, ELAVL3, ELF2, ELMOD2, ELOB, ELOVL1, ELOVL7, ELP1, ELP3, EMC1, EMC2, EML2, EML4, EML5, EMSY, ENAH, ENC1,
ENOPH1, ENPP4, ENPP5, ENSG00000124593, ENSG00000196826, ENSG00000203546, ENSG00000213204, ENSG00000251184, ENSG00000255439, ENSG00000256646, ENSG00000257411, ENSG00000258529, ENSG00000259753, ENSG00000262304, ENSG00000267318, ENSG00000267561, ENSG00000268173, ENSG00000269307, ENSG00000269693, ENSG00000269755, ENSG00000272772, ENSG00000273259, ENSG00000273734, ENSG00000281938, ENSG00000282218,
ENSG00000283201, ENSG00000283228, ENSG00000284461, ENSG00000285082, ENSG00000285130, ENSG00000285218, ENSG00000285238, ENSG00000285330, ENSG00000285404, ENSG00000285505, ENSG00000285589, ENSG00000285854, ENSG00000285991, ENSG00000286132, ENSG00000286235, ENSG00000288000, ENSG00000288637, ENSG00000288695, ENSG00000288710, ENSG00000289503, ENSG00000289697, ENSG00000290315, ENSG00000291315, EP300, EPCAM,
EPHA5, EPHA6, EPHB2, EPHB6, EPM2AIP1, EPS8, ERBB3, ERBB4, ERLIN1, ERMAP, ERMP1, ESF1, ESR1, ESRRG, ESYT1, ETF1, EVI2A, EWSR1, EXOC1, EXOC3, EXOC5, EXOC6, FAM120B, FAM120C, FAM13B,
FAM168A, FAM216A, FAM91A1, FANCL, FASTKD2, FASTKD5, FAT2, FAT3, FBH1, FBLN1, FBN1, FBXL17, FBXL19, FBXO21, FBXO34, FBXO8, FBXW11, FBXW5, FBXW7, FDX1, FER, FERMT1, FEZ1, FGB, FGD4,
FGF13, FGGY, FIG4, FLI1, FLRT2, FMNL3, FNBP1L, FNDC3A, FOCAD, FOLR2, FOXA2, FOXK2, FOXN3, FOXP1, FOXP2, FOXQ1, FPGT-TNNI3K, FRAT2, FRMD4A, FRMPD1, FRY, FSBP, FSIP2, FSTL4, FUBP1,
FUT8, FYN, FZD3, G3BP2, GABRA1, GABRB2, GABRG2, GALNT15, GALNT7, GAN, GAPVD1, GATA6, GBA2, GBE1, GCC2, GCN1, GDA, GDF5, GEMIN7, GFM1, GFM2, GGA1, GGCX, GGT5, GID8,
GIGYF1, GJC2, GLCCI1, GLCE, GLRB, GLS2, GLUL, GMCL1, GMEB1, GMPS, GNA13, GNAO1, GNAQ, GNE, GNG12, GNPTAB, GOLGA3, GOLM2, GOPC, GPATCH8, GPBP1, GPBP1L1, GPD2, GPM6B, GPR12,
GPR137B, GPR137C, GPR158, GPR176, GPR68, GPR85, GPRC5A, GPRC5B, GPSM2, GRB10, GREB1, GRHPR, GRIN2A, GRN, GSAP, GSKIP, GTF2H1, GTF3C2, GUCY1A1, GUCY1A2, H1-10, H2AZ2, H4C2, HACD2, HADHA,
HADHB, HAS2, HDAC6, HDAC9, HEATR1, HEATR5A, HEATR5B, HECTD1, HECW1, HELQ, HELZ, HERC1, HERC2, HERC3, HERC4, HERPUD1, HERPUD2, HEXIM1, HEY1, HIF1A, HILPDA, HMBOX1, HMGCLL1, HMOX1, HNRNPA3,
HNRNPK, HNRNPUL1, HOMER1, HOOK1, HS2ST1, HS3ST3B1, HS6ST2, HSD17B11, HSPA12A, HSPA4L, HYCC2, IARS2, ICAM1, ICAM5, ID2, IDH2, IFT54, IFT81, IGF1R, IGF2R, IGSF3, IGSF9B, IKBKB, IL1RAPL1, IL6,
ILF3, ILRUN, INA, INCENP, INO80D, INPP4A, INSIG1, INSIG2, INSM1, INTS6, INTS6L, IPO11, IPO8, IQCJ-SCHIP1, IRF2, ITFG1, ITGA6, ITGA7, ITGA8, ITGB3, ITGBL1, ITPR1, ITPR2, ITPR3, ITSN1,
ITSN2, IVNS1ABP, JADE1, JAK1, JAM2, KALRN, KAT2B, KAT7, KBTBD11, KBTBD12, KBTBD3, KBTBD8, KCNC2, KCND3, KCNG3, KCNH3, KCNH7, KCNJ11, KCNJ2, KCTD3, KDM3A, KDM7A, KDR, KIAA0232, KIAA0319,
KIAA1549L, KIAA1586, KIDINS220, KIF14, KIF16B, KIF21A, KIF2A, KIF4A, KIF5A, KLC2, KLHL11, KLHL15, KLHL2, KLHL27, KLHL29, KLHL36, KLHL8, KLHL9, KPNA5, KPNA6, KRAS, KRIT1, KSR2, KYNU, L1CAM,
L3MBTL1, L3MBTL3, LAMA2, LAMB3, LAMTOR3, LARS1, LAS1L, LCLAT1, LCORL, LDB2, LDLR, LDLRAD4, LEMD3, LFNG, LHFPL4, LIFR, LIMCH1, LIMS1, LIN54, LMBR1, LMBRD2, LMF1, LMO4, LMX1B, LOC122539214,
LONP1, LRP11, LRP12, LRP1B, LRP6, LRRC7, LRRC8A, LRRC8D, LRRN1, LRRTM4, LSM14A, LTBP1, LUC7L3, MAB21L1, MACROD2, MADD, MAEA, MAFB, MAGED2, MAGEE1, MAGI2, MAGT1, MAML2, MAMLD1, MAN2A1,
MAP1LC3B, MAP2, MAP3K1, MAP3K11, MAP3K2, MAP4K5, MAPK10, MAPK3, MAPK8IP3, MAPKAPK5, MAPRE1, MAPRE3, MAPT, MARCHF8, MARCKS, MARK1, MARS1, MAST4, MATR3, MAVS, MBLAC2, MBNL2, MBTPS1, MCEE, MCTS1,
MCUR1, MDFIC, MECOM, MED13L, MED14, MED28, MEF2A, MEGF9, MEST, METAP1, METTL18, METTL3, MEX3A, MFAP3L, MFF, MFSD6, MFSD8, MGAT4A, MIGA1, MKRN1, MLH3, MMACHC, MMUT, MOCS3, MON2,
MORC3, MORF4L1, MPDZ, MPHOSPH10, MPHOSPH9, MPPE1, MPST, MRAS, MRM3, MRPL22, MRPS33, MRPS7, MRTFB, MSANTD3-TMEFF1, MSANTD4, MSH4, MSL2, MTARC1, MTDH, MTF2, MTMR12, MTMR2, MTMR8, MTREX, MTURN,
MYBL1, MYCBP2, MYEF2, MYL12A, MYLK, MYO10, MYO1A, MYO5C, MYO9A, MYOF, N4BP2, NAA25, NAA80, NAALAD2, NACC2, NAP1L2, NAP1L3, NAP1L5, NAPA, NAV2, NBEA, NCALD, NCAM2, NCAN, NCAPG,
NCOA4, NDRG4, NDST3, NDUFC1, NDUFS4, NECAP1, NECTIN2, NEDD4, NEFH, NEK6, NEMF, NEURL1, NEUROG2, NFATC2, NFIX, NFKBIZ, NFRKB, NHLRC3, NHS, NIPA1, NIPBL, NKAP, NKAPD1, NLK, NLRP1,
NME5, NNT, NOAZFP, NOC3L, NOL6, NOMO1, NOMO3, NOP9, NOTCH3, NOVA2, NPAT, NPC1, NPDC1, NPHP3, NPHP3-ACAD11, NPTX1, NR1D2, NR2C1, NR2F2, NR3C1, NR3C2, NR6A1, NRCAM, NRF1, NRP1,
NRXN3, NSMCE4A, NSUN3, NSUN4, NSUN5, NT5C2, NTNG1, NUAK1, NUCKS1, NUDT2, NUMB, NUP214, NUP50, NUP93, NUSAP1, NUTF2, NWD2, NXPE3, NXPH1, NYNRIN, OAT, OGT, OLA1, OLFML2B, OPA1,
OPALIN, OPRL1, ORC4, ORMDL1, OSBPL11, OSBPL1A, OSBPL3, OSBPL6, OSBPL8, OTUD5, OXCT1, OXR1, P2RY1, PA2G4, PAAF1, PACS1, PACSIN2, PAFAH1B1, PAIP2B, PAK1, PAK1IP1, PAK2, PALLD, PAM, PANK2,
PAPOLA, PAPSS1, PAPSS2, PARD3B, PARVA, PATJ, PATL1, PBX2, PBX3, PCDH17, PCDH8, PCDHB14, PCDHGB7, PCGF3, PCLO, PCNA, PCNT, PCNX2, PCSK1, PCYT2, PDCD6IP, PDE3A, PDE4B, PDE4D, PDE5A,
PDGFRA, PDHB, PDK3, PDK4, PDLIM1, PDLIM5, PDPK1, PDS5A, PDZD2, PDZRN4, PEAK1, PEG3, PELI1, PELO, PEX11B, PEX13, PEX5L, PFKFB3, PFKM, PFN2, PGAM1, PGAM4, PGK1, PHAX, PHF2,
PHF21B, PHF6, PHGDH, PHIP, PHTF1, PI15, PIAS2, PIGG, PIGK, PIGM, PIGT, PIGU, PIGW, PIK3C2B, PIK3C3, PIK3CB, PINK1, PIP4K2A, PIP4P2, PITPNM2, PJA2, PKN2, PKP4, PLAG1, PLCL1,
PLCXD3, PLEKHA2, PLEKHA3, PLEKHA6, PLEKHF2, PLEKHH1, PLOD3, PLP1, PLPPR4, PLS3, PLTP, PLXDC2, PLXNA1, PLXNA2, PLXNA4, PLXNC1, PMVK, PNISR, PNRC2, POFUT1, POGLUT1, POLH, POLL, POLQ, POLR1B,
POLR2C, POLR3D, POM121, POM121C, POU6F1, PPIG, PPIH, PPM1D, PPM1H, PPM1L, PPME1, PPP1CB, PPP1R8, PPP2R5C, PPP2R5E, PPP4R2, PPP4R4, PPP6C, PPTC7, PRDM8, PREB, PRELID1, PREX2, PRIMPOL, PRKAA1,
PRKACB, PRKAR2B, PRKCB, PRKCZ, PRKD3, PROX1, PRPF40A, PRR11, PRR14L, PRRC1, PRRC2B, PRRG1, PRSS12, PSD, PSD2, PSMA2, PSMA5, PSMB5, PSMD1, PSMD13, PSMD6, PTBP2, PTCD3, PTCHD1, PTCHD4,
PTEN, PTER, PTGES3, PTGFR, PTGR1, PTGR3, PTK2, PTK2B, PTPA, PTPDC1, PTPN11, PTPN4, PTPRB, PTPRD, PTPRM, PUS3, PUS7L, PYGB, R3HCC1L, R3HDM1, RAB1B, RAB3C, RAB3GAP2, RAB3IP, RAB6A,
RAB6C, RAB6D, RABEP1, RABGAP1, RABGEF1, RAD51, RAD54B, RAE1, RALBP1, RALGAPA1, RALGAPA2, RALGPS2, RANBP10, RANBP9, RAP2A, RAPGEF4, RAPGEF5, RARS1, RASA1, RASA2, RASA3, RASSF1, RASSF5, RB1CC1, RBAK,
RBBP5, RBIS, RBL1, RBM24, RBM33, RBM39, RBM5, RC3H1, RCC2, RECK, REEP1, REPS1, REPS2, RESF1, RETREG2, RETREG3, RFX3, RGMB, RGS17, RGS19, RGS6, RGS7BP, RHOBTB3, RHOT1, RIC1,
RIDA, RIMKLB, RIMS1, RIMS3, RIT2, RLIM, RMI1, RNASE6, RNASEH1, RNF14, RNF144B, RNF145, RNF146, RNF19B, RNF20, RNF208, RNF41, RO60, ROBO2, RORA, RORB, RPA3, RPIA, RPL17-C18orf32, RPN2,
RPS14, RPS6KA3, RPS6KB1, RREB1, RSBN1, RSBN1L, RTCB, RTN1, RTN3, RUNX1T1, RYR2, RYR3, SACK1B, SAMD8, SAMHD1, SAR1A, SART3, SASH1, SBNO1, SC5D, SCAMP1, SCARB2, SCD5, SCHIP1, SCIN,
SCN8A, SCYL3, SDC3, SDHA, SEC14L1, SEC23A, SEC23B, SEH1L, SELENOO, SEMA5A, SENP2, SEPSECS, SERINC1, SERPINA3, SESN1, SESN3, SET, SFT2D3, SGCB, SH3BGRL2, SH3BP5, SH3D19, SH3PXD2A, SHANK2, SHC3,
SHCBP1, SHOX2, SHPK, SIAE, SIKE1, SIRT3, SIX4, SKIDA1, SKIL, SKP1, SLC12A2, SLC16A7, SLC16A9, SLC1A2, SLC1A3, SLC1A5, SLC25A13, SLC25A24, SLC27A4, SLC30A9, SLC33A1, SLC35F1, SLC35G2, SLC40A1, SLC43A2,
SLC43A3, SLC4A10, SLC4A8, SLC5A3, SLC66A3, SLC6A15, SLC6A17, SLC6A6, SLC7A2, SLC7A6, SLC9A6, SLC9A7, SLC9A8, SLCO4A1, SLCO5A1, SLF1, SLF2, SLIT1, SLIT2, SLIT3, SLITRK1, SLITRK4, SLITRK5, SMAD1, SMAD4,
SMARCA2, SMC2, SMIM43, SMIM48, SMPD2, SMURF1, SMURF2, SNAI2, SNAP23, SNAP91, SNAPC3, SNCA, SNCB, SNRNP40, SNRNP48, SNRPE, SNX14, SNX19, SOCS5, SORL1, SOX1, SOX10, SOX11, SPAG9, SPART,
SPATA18, SPATA2, SPATA20, SPATS2, SPECC1, SPHK1, SPIN1, SPOCK1, SPON1, SPPL2A, SPPL2B, SPTAN1, SPTB, SPTBN2, SRD5A1, SRD5A3, SRGAP1, SRGAP2, SRGAP3, SRP54, SRPK2, SRPRB, SRSF10, SRSF12, SRSF7,
SSBP1, SSBP2, SSRP1, ST13, ST6GAL1, STAG1, STAM2, STARD9, STAT4, STIL, STK38L, STMN2, STMN4, STXBP5, STXBP5L, SUCO, SUDS3, SUGT1, SULF1, SULF2, SUPT6H, SV2A, SV2B, SYNCRIP, SYNDIG1,
SYNE1, SYNE2, SYNGAP1, SYNJ1, SYT1, SYT16, SZT2, TAB3, TADA2A, TADA2B, TAF11, TAF1B, TAF9B, TANC2, TANGO6, TASOR, TBC1D12, TBC1D20, TBC1D23, TBC1D31, TBL1X, TBPL1, TBR1, TCEA1, TCEAL4,
TCEAL9, TCTA, TDRD1, TEC, TENM2, TENM3, TENM4, TENT4B, TET1, TF, TFAM, TFDP1, TGFB3, TGFBR2, TGOLN2, THAP1, THBD, THBS2, THOC2, THOC7, THOP1, THRB, THSD7A, TIAL1, TIMELESS,
TINAGL1, TLNRD1, TLR4, TM2D3, TM4SF1, TM9SF2, TMED4, TMED9, TMEFF1, TMEFF2, TMEM106B, TMEM125, TMEM132A, TMEM132B, TMEM132D, TMEM167A, TMEM170A, TMEM170B, TMEM200B, TMEM200C, TMEM242, TMEM276, TMEM33, TMEM39A, TMEM41B,
TMEM50B, TMEM60, TMEM65, TMEM67, TMEM87B, TNFAIP1, TNS1, TOB2, TOGARAM1, TOLLIP, TOMM34, TOMM6, TOX, TP53INP2, TPBG, TPM3, TPP1, TRAF3IP2, TRAPPC1, TRAPPC11, TRAPPC2, TRAPPC2B, TRAPPC8, TRIB3, TRIM2,
TRIM23, TRIM33, TRIM36, TRIM37, TRIM71, TRMT1L, TRMT2B, TRMT5, TRNAU1AP, TRNT1, TRPC1, TRPC4, TRPC5, TRPM7, TRPV1, TRRAP, TRUB1, TSC1, TSEN34, TSPAN7, TSTD2, TTBK2, TTC3, TTC39C, TTI1,
TTL, TTLL4, TTLL7, TTN, TTYH2, TUBA1A, TUBGCP3, TXNDC16, TYRO3, TYW5, UAP1, UBA1, UBA6, UBE2D4, UBE2E1, UBE2E2, UBE2G1, UBE2J2, UBE2NL, UBE2Q2, UBE2R2, UBE2V2, UBE2W, UBE3A, UBE4A,
UBFD1, UBN1, UBR3, UBXN7, UCHL5, UGDH, UGGT2, UIMC1, UNC119B, UNC13C, UNC5A, UNC5D, UNC80, UNC93B1, UQCRB, UROS, USP25, USP28, USP40, USP47, USP53, USP7, USP8, UTP18, UTP6,
UTRN, UVRAG, VAMP4, VAMP8, VANGL1, VCAN, VCPIP1, VEGFA, VIRMA, VKORC1, VLDLR, VPS13A, VPS13B, VPS36, VPS41, VPS50, VPS53, VSTM2A, VWF, WAC, WAPL, WASL, WDFY1, WDFY2, WDFY3,
WDR35, WDR47, WDR5, WDR5B, WDR7, WDR83OS, WFS1, WIPF1, WIPF2, WIZ, WNK1, WNT5A, WSB1, WSB2, WWC1, WWC2, WWP1, XIAP, XKR6, XPO5, XPO6, XPOT, YIF1A, YIF1B, YIPF5,
YTHDC1, YTHDF1, YY1AP1, ZBTB11, ZBTB39, ZBTB41, ZBTB7A, ZC3H11A, ZC3H12C, ZC3H13, ZC3H18, ZC3H6, ZDHHC17, ZDHHC21, ZDHHC23, ZFAND6, ZFHX4, ZFP91-CNTF, ZIC5, ZMIZ1, ZMYM2, ZMYM4, ZMYM5, ZMYND11, ZMYND19,
ZMYND8, ZNF10, ZNF100, ZNF132, ZNF133, ZNF180, ZNF189, ZNF207, ZNF236, ZNF25, ZNF253, ZNF254, ZNF260, ZNF280B, ZNF280D, ZNF302, ZNF32, ZNF354C, ZNF362, ZNF382, ZNF415, ZNF429, ZNF43, ZNF430, ZNF445,
ZNF451, ZNF471, ZNF487, ZNF493, ZNF502, ZNF507, ZNF518B, ZNF529, ZNF557, ZNF562, ZNF564, ZNF567, ZNF569, ZNF584, ZNF587B, ZNF594, ZNF595, ZNF597, ZNF610, ZNF622, ZNF626, ZNF638, ZNF641, ZNF66, ZNF669,
ZNF671, ZNF674, ZNF680, ZNF681, ZNF708, ZNF709, ZNF711, ZNF721, ZNF724, ZNF727, ZNF736, ZNF738, ZNF770, ZNF8, ZNF804B, ZNF85, ZNF92, ZRSR2, ZSWIM6, ZXDB, ZYG11B

Targets supported by HITS-CLIP, Immunofluorescence, Luciferase Reporter Assay, Western Blot (1):
- GJA1 (gap junction protein alpha 1)

Targets supported by HITS-CLIP, Luciferase Reporter Assay (3):
- ADAM17 (ADAM metallopeptidase domain 17)
- ETV1 (ETS variant transcription factor 1)
- KIT (KIT proto-oncogene, receptor tyrosine kinase)

Targets supported by HITS-CLIP, Luciferase Reporter Assay, PAR-CLIP (1):
MET

Targets supported by HITS-CLIP, Luciferase Reporter Assay, PAR-CLIP, Western Blot (1):
DICER1

Targets supported by HITS-CLIP, Luciferase Reporter Assay, qPCR (1):
ETS1

Targets supported by HITS-CLIP, PAR-CLIP (555):
AAGAB, ACTB, ACVR2B, ADAM10, ADAM22, ADNP, ADSS2, AGAP1, AGPAT3, AIFM2, AKAP13, AMOTL2, ANKFY1, ANKLE2, ANKRD12, ANKRD50, ANKRD52, ANXA1, AP1G1, APAF1, APEX1, APLP2, APOOL, ARF1, ARFGEF3,
ARHGAP12, ARHGAP18, ARHGAP29, ARHGAP32, ARHGAP35, ARHGAP5, ARHGEF4, ARID4B, ARID5B, ARL1, ARL5B, ASF1A, ASH1L, ATF2, ATF4, ATN1, ATP2B4, ATXN1, BABAM1, BAZ2B, BCL7A, BCL9, BCL9L, BICD2, BIRC6,
BLMH, BLTP1, BLTP2, BMI1, BMP2K, BPTF, BRD10, BRWD1, BTBD3, BZW2, C18orf32, C1orf198, C2CD2L, C5orf24, CACHD1, CALM1, CAMTA1, CAND1, CASK, CBX1, CBX4, CBX5, CC2D1B, CCAR2, CCDC6,
CD47, CDC25A, CDC7, CDK1, CDK19, CELF1, CELSR2, CEP170, CEP57, CHD2, CHD4, CHD8, CHMP2B, CHSY1, CHTF8, CILK1, CITED2, CKAP5, CLK1, CMTR1, CNNM2, CNOT1, CNOT2, COA7, COG5,
COPS2, COPS4, CORO1C, CPEB4, CREBRF, CRTC3, CSDE1, CSNK1A1, CSNK2A2, CSTF1, CTCF, CTDSPL2, CTNNB1, CTSB, CUL2, CYLD, CYTH1, DAB2IP, DBN1, DCAF12, DCP1A, DCP2, DDB1, DDX39B, DDX3Y,
DDX6, DENND1A, DENND5B, DGKH, DHX15, DLG5, DMXL2, DNMT1, DPYSL2, DSEL, DSP, DST, DYNC1I2, DYRK1A, E2F7, EDC4, EHMT2, EIF1, EIF3B, EIF3F, EIF3L, ELAPOR1, ELF1, ENTPD7, EPAS1,
ERBIN, ERCC4, ETNK1, EXPH5, EXTL3, FAM135A, FAM199X, FAM204A, FAM222B, FAR1, FBN2, FBXO11, FBXO28, FBXO38, FBXO7, FCHSD2, FEM1B, FKBP1A, FKBP4, FKBP9, FLOT2, FNIP2, FOXJ3, FOXN2, FRS2,
FRYL, FTL, FUBP3, G3BP1, G6PD, GAB1, GADD45A, GALNT3, GCLM, GIT2, GLO1, GLS, GNB1, GNL1, GOLGA4, GOT2, GPATCH2L, GPI, GPNMB, GPR161, GPR180, GRAMD1B, GTF2E1, GTF3C4, HAPSTR1,
HDLBP, HECTD2, HEG1, HIPK1, HIVEP1, HK1, HK2, HNRNPA0, HNRNPD, HNRNPH3, HNRNPR, HUWE1, ICE1, IFIT2, IFRD1, IK, ILF2, INTS1, ITGA2, ITPKC, JAKMIP3, KANSL1, KARS1, KAT6B, KBTBD2,
KBTBD6, KBTBD7, KCTD20, KDM1A, KIF1B, KLF3, KLHDC10, KLHDC3, KLHL12, KLHL20, KMT2B, KMT2D, KNL1, KPNA1, KRT80, LAMB2, LARP4B, LCOR, LDHA, LGALSL, LGR4, LHFPL2, LNPEP, LPP, LRRC49,
LRRC58, LRSAM1, LTBR, LYN, LYST, MACF1, MAP1B, MAP2K4, MAP3K10, MAP3K20, MAP4K3, MAPK6, MAPK8, MAPKBP1, MAPRE2, MBNL1, MCM3AP, MDM4, MEA1, MEGF11, MFN2, MIER1, MIER3, MLLT10, MLXIP,
MMADHC, MMGT1, MRPL27, MRPL42, MRPS14, MRPS35, MTCH1, MTMR4, MTR, MUC5B, MYADM, MYSM1, NAA15, NAA50, NAA60, NAMPT, NAP1L1, NARF, NCOA1, NCOA3, NCOA6, NFAT5, NFATC3, NFIC, NFYB,
NHLRC2, NISCH, NKTR, NPEPPS, NR2C2, NSD1, NSD2, NSFL1C, NSMCE3, NUF2, NUP160, NUP188, NUP88, NUP98, OBI1, OSGIN2, OSTM1, PABPC3, PARK7, PBRM1, PCBP2, PCDH7, PCNX1, PCNX4, PDAP1,
PDCD10, PDIA6, PDIK1L, PFAS, PGBD1, PHC3, PHF1, PHLDB2, PI4KA, PIK3R1, PIK3R2, PIP4P1, PITPNA, PLA2G12A, PLAGL1, PLCD3, PLRG1, PLSCR1, PLXNB2, PNMA1, POGZ, POLE3, POLR1A, POLR2B, POLR3E,
POMK, POU2F1, PPFIBP1, PPP2CA, PPP2R5D, PRCP, PRDM1, PRDM2, PRKAG1, PRPF6, PRPF8, PRRC2C, PRRG4, PSMB4, PSMC5, PSMD3, PTPN1, PTPN14, PTPRF, PUM2, PURA, PURB, QKI, QSER1, RAB3A,
RACK1, RANBP2, RASGRP1, RBBP7, RBM12, RBM47, RC3H2, RCHY1, RFX7, RHOA, RICTOR, RNF130, RNF4, RNF44, RNFT2, RNMT, RPL37, RPUSD2, RSF1, RSRC2, RSU1, RTF1, RTL10, SATB1, SCOC
